# PC(20:3(5Z,8Z,11Z)/22:0)

Organism: Homo sapiens
Source: Harmonizome dataset HMDB Metabolites of Enzymes
Set type: metabolite
Association: protein-metabolite associations by manual literature curation
Measurement: association by literature curation

Genes (77):
- LPCAT1 (lysophosphatidylcholine acyltransferase 1)
- LRAT (lecithin retinol acyltransferase)
- PLA2G2F (phospholipase A2 group IIF)
- BDH1 (3-hydroxybutyrate dehydrogenase 1)
- PLA2G4E (phospholipase A2 group IVE)
- PITPNM3 (PITPNM family member 3)
- SGMS1 (sphingomyelin synthase 1)
- PTDSS1 (phosphatidylserine synthase 1)
- PLSCR3 (phospholipid scramblase 3)
- PLA2G2D (phospholipase A2 group IID)
- PEBP4 (phosphatidylethanolamine binding protein 4)
- PLD4 (phospholipase D family member 4)
- PLA2G2C (phospholipase A2 group IIC)
- CLC (Charcot-Leyden crystal galectin)
- PLD3 (phospholipase D family member 3)
- ATP10A (ATPase phospholipid transporting 10A (putative))
- PCYT1A (phosphate cytidylyltransferase 1A, choline)
- LYPLA1 (lysophospholipase 1)
- PEMT (phosphatidylethanolamine N-methyltransferase)
- PLA2G4F (phospholipase A2 group IVF)
- PNPLA6 (patatin like domain 6, lysophospholipase)
- PLA2G12A (phospholipase A2 group XIIA)
- PITPNB (phosphatidylinositol transfer protein beta)
- PLA2G12B (phospholipase A2 group XIIB)
- PLSCR5 (phospholipid scramblase family member 5)
- PLCD3 (phospholipase C delta 3)
- SGMS2 (sphingomyelin synthase 2)
- PCTP (phosphatidylcholine transfer protein)
- PITPNA (phosphatidylinositol transfer protein alpha)
- ABCB4 (ATP binding cassette subfamily B member 4)
- PLA2G6 (phospholipase A2 group VI)
- PLA2G4C (phospholipase A2 group IVC)
- ATP8A1 (ATPase phospholipid transporting 8A1)
- PLA2G2A (phospholipase A2 group IIA)
- PLB1 (phospholipase B1)
- PLA2G15 (phospholipase A2 group XV)
- ATP11A (ATPase phospholipid transporting 11A)
- PCYT1B (phosphate cytidylyltransferase 1B, choline)
- PLA2G10 (phospholipase A2 group X)
- ATP11C (ATPase phospholipid transporting 11C (ATP11C blood group))
- PLSCR4 (phospholipid scramblase 4)
- SCGB1A1 (secretoglobin family 1A member 1)
- ATP9A (ATPase phospholipid transporting 9A)
- PLSCR1 (phospholipid scramblase 1)
- LPCAT2 (lysophosphatidylcholine acyltransferase 2)
- ATP8B3 (ATPase phospholipid transporting 8B3)
- PITPNM2 (phosphatidylinositol transfer protein membrane associated 2)
- ATP8A2 (ATPase phospholipid transporting 8A2)
- PLA2G4A (phospholipase A2 group IVA)
- ATP10B (ATPase phospholipid transporting 10B (putative))
- LCAT (lecithin-cholesterol acyltransferase)
- PITPNM1 (phosphatidylinositol transfer protein membrane associated 1)
- PLD1 (phospholipase D1)
- PEBP1 (phosphatidylethanolamine binding protein 1)
- ATP8B4 (ATPase phospholipid transporting 8B4 (putative))
- PLA2G4D (phospholipase A2 group IVD)
- MOGAT2 (monoacylglycerol O-acyltransferase 2)
- CEPT1 (choline/ethanolamine phosphotransferase 1)
- PLA2G2E (phospholipase A2 group IIE)
- ATP10D (ATPase phospholipid transporting 10D (putative))
- PLD2 (phospholipase D2)
- ATP8B2 (ATPase phospholipid transporting 8B2)
- ATP8B1 (ATPase phospholipid transporting 8B1)
- CHKA (choline kinase alpha)
- LPCAT3 (lysophosphatidylcholine acyltransferase 3)
- LYPLA2 (lysophospholipase 2)
- PLD6 (phospholipase D family member 6)
- APOA5 (apolipoprotein A5)
- PLA2G5 (phospholipase A2 group V)
- ARFGAP1 (ARF GTPase activating protein 1)
- ATP11B (ATPase phospholipid transporting 11B (putative))
- PLA2G3 (phospholipase A2 group III)
- PLA2G4B (phospholipase A2 group IVB)
- PLA2G1B (phospholipase A2 group IB)
- PLSCR2 (phospholipid scramblase 2)
- CHPT1 (choline phosphotransferase 1)
- PLTP (phospholipid transfer protein)

Link: http://www.hmdb.ca/metabolites/HMDB08381
